# GOMF_GLUCOSYLTRANSFERASE_ACTIVITY

Organism: Mus musculus
Source: MSigDB 2026.2.Mm, GO molecular function

glucosyltransferase activity

Members (23):
- Alg10 (ALG10 alpha-1,2-glucosyltransferase)
- Alg5 (ALG5 dolichyl-phosphate beta-glucosyltransferase)
- Alg6 (ALG6 alpha-1,3-glucosyltransferase)
- Alg8 (ALG8 alpha-1,3-glucosyltransferase)
- B3glct (beta-3-glucosyltransferase)
- Epm2a (epilepsy, progressive myoclonic epilepsy, type 2 gene alpha)
- Gba1 (glucosylceramidase beta 1)
- Gba2 (glucosidase beta 2)
- Glt8d1 (glycosyltransferase 8 domain containing 1)
- Glt8d2 (glycosyltransferase 8 domain containing 2)
- Gyg1 (glycogenin 1)
- Gys1 (glycogen synthase 1, muscle)
- Gys2 (glycogen synthase 2)
- Plod3 (procollagen-lysine, 2-oxoglutarate 5-dioxygenase 3)
- Poglut1 (protein O-glucosyltransferase 1)
- Poglut2 (protein O-glucosyltransferase 2)
- Poglut3 (protein O-glucosyltransferase 3)
- Ugcg (UDP-glucose ceramide glucosyltransferase)
- Uggt1 (UDP-glucose glycoprotein glucosyltransferase 1)
- Uggt2 (UDP-glucose glycoprotein glucosyltransferase 2)
- Ugt3a1 (UDP glycosyltransferases 3 family, polypeptide A1)
- Ugt3a2 (UDP glycosyltransferases 3 family, polypeptide A2)
- Ugt8a (UDP galactosyltransferase 8A)

Exact source: GO:0046527
